# HP_APLASIA_OF_THE_THYMUS

Organism: Homo sapiens
Source: MSigDB 2026.2.Hs, Human Phenotype Ontology

Aplasia of the thymus. Absence of the thymus. This feature may be appreciated by the lack of a thymic shadow upon radiographic examination. [https://orcid.org/0000-0002-0736-9199]

Members (9):
- ADA (adenosine deaminase)
- AK2 (adenylate kinase 2)
- DCLRE1C (DNA cross-link repair 1C)
- FOXN1 (forkhead box N1)
- KMT2D (lysine methyltransferase 2D)
- POLD3 (DNA polymerase delta 3, accessory subunit)
- RAG1 (recombination activating 1)
- RAG2 (recombination activating 2)
- TBX2 (T-box transcription factor 2)

Exact source: HP:0005359
